Organism: Homo sapiens
Source: TFLink, small- and large-scale evidence

Targets (635):
AAMP, ABCA5, ABLIM3, ACACA, ACAD10, ACAD8, ACP2, ACP6, ACSL3, ACTG1, ACVR1B, ADAM9, ADAT3, ADCY9, ADCYAP1, ADGRB3, ADNP, AFG2B, AHCYL2, AHI1, AHSA1, AIFM2, AKIRIN2, AKR1E2, ALB,
ALG6, AMER3, AMMECR1, ANKS6, ANKZF1, ANO7, AP2A2, AP2S1, AP3B2, APAF1, APBB1, ARAP1, ARHGAP5, ARID4A, ARMH4, ARRDC3, ART4, ASAP3, ASIC4, ATF7IP2, ATG4B, ATG4C, ATG9A, ATP13A1, ATXN7L3,
AUP1, AXDND1, B4GALT2, BABAM1, BANP, BARHL1, BCORL1, BICDL1, BLOC1S4, BMAL1, BOD1, BSCL2, BSG, BTBD9, BTNL9, BTRC, BUB1B, BZW2, C11orf21, C12orf43, C17orf58, C19orf81, C1orf159, C1orf174, C3orf86P,
C6orf89, C8orf44, CABIN1, CACYBP, CALCOCO1, CALM1, CALM2, CALM3, CAMKK2, CAMKMT, CANT1, CAPG, CARD8, CARINH, CARMIL2, CASK, CBFA2T3, CBX7, CCAR1, CCDC124, CCDC137, CCDC146, CCDC163, CCDC174, CCDC88A,
CCDC88B, CCDC90B, CCP110, CCZ1B, CDC40, CDC45, CDCA3, CDH23, CDHR2, CDK5, CDK5RAP2, CDKL3, CELF6, CEP290, CFAP206, CFAP99, CFL1, CHAF1A, CHD7, CHFR, CHGB, CHMP4B, CLEC16A, CLP1, CLPB,
CLPX, CLSTN1, CLTC, CMTM3, CNPY2, COMMD3, COMMD3-BMI1, CORO1A, COX15, COX7A2L, COX7C, COXFA4, CPEB4, CPNE2, CPQ, CRADD, CRB1, CRCP, CREBL2, CRTC2, CRYBG2, CSNK2A1, CUTC, CXXC1, CYB561D2,
CYB5R3, CYB5R4, DAZAP1, DCAKD, DCK, DDX23, DEDD, DENND1A, DENND5B, DESI1, DFFA, DGCR8, DHRSX, DHX40, DNAAF5, DNAJB2, DNHD1, DOLPP1, DR1, DYNC1I2, DYNC1LI2, DYNC2I2, ECH1, EFNA3, EHBP1L1,
ELOC, ENAM, ENY2, EOGT, EPB41, EPC1, ERMAP, ERVK3-1, EXOC6, FAM117A, FAM178B, FANCC, FASN, FASTKD1, FAXDC2, FBXL16, FBXL19, FBXL3, FBXO15, FBXO34, FBXO38, FCHSD2, FCSK, FEM1A, FLYWCH1,
FYCO1, FZD3, GAB2, GALM, GAREM2, GFER, GFM1, GFUS, GHITM, GIT1, GLRA1, GNB1, GNB4, GNG4, GP6, GPAT4, GPKOW, GPR158, GPR19, GPR6, GRHL1, GRK3, GRM1, GSK3A, GSPT1,
GTF2H4, GTF2I, GYPE, H3-3A, HDAC8, HDGF, HEMGN, HERC1, HIF1A, HIKESHI, HM13, HMBOX1, HMBS, HMX3, HP1BP3, HSD11B1L, HSPA9, HTR1A, HTR5A, HTRA2, IFRD2, IFTAP, IGF1R, IKBIP, IKZF2,
IKZF4, IL1R1, IMPACT, ING3, INTS9, IPO13, IRF2BP2, IZUMO1, KAT7, KBTBD6, KBTBD7, KCNAB1, KCNC3, KCNH6, KCNIP2, KCNK1, KCNK12, KCTD10, KDM4C, KDM7A, KHK, KLHL32, KRABD3, KRTAP2-3, KRTAP2-4,
LACTB2, LARP1, LARS1, LASP1, LCOR, LCORL, LEMD2, LEPROTL1, LHFPL4, LHFPL5, LHX3, LIG1, LIN28A, LRRC41, LSM10, LYPLA1, LYSMD1, LZTR1, MACC1, MADCAM1, MAMSTR, MAN2A2, MANEAL, MAPK8IP2, MAPT,
MARCHF2, MARS1, MAST1, MAU2, MAX, MAZ, MCRIP2, MDH1, MEF2C, MEIS2, METTL26, METTL3, MIER1, MINDY2, MITF, MKKS, MLLT10, MMACHC, MPND, MPZ, MRFAP1, MRPL24, MRPL48, MRPS22, MUS81,
MYB, MYCL, MYL4, MYO1D, N4BP2L2, NAGLU, NAPEPLD, NDRG3, NDUFAB1, NEK6, NEUROD4, NFASC, NFE2, NFIX, NNMT, NOP53, NOS3, NOSIP, NOXO1, NPDC1, NPEPPS, NPPB, NPRL2, NR1H3, NR3C1,
NRDE2, NRG4, NSD1, NSD2, NUDCD1, NUDT13, OAZ1, ODAD3, OPLAH, OSBP2, OTUD7A, P4HB, PA2G4, PACS2, PADI2, PAFAH2, PALS2, PANK4, PATZ1, PCBP1, PCID2, PCSK6, PDE4C, PEX26, PGBD5,
PGP, PHB1, PHF12, PHF13, PHF21A, PHLPP1, PI16, PIGL, PIK3AP1, PIPOX, PISD, PKN1, PLAAT4, PLAU, PLEKHA1, PLEKHF2, PNKD, PODXL2, POGLUT1, PPM1E, PPOX, PPP1R12B, PPP1R12C, PPP1R15A, PPP2R2C,
PPP2R3B, PPP5D1P, PRAME, PREPL, PRKAB1, PRKCA, PRKCSH, PRKD3, PRMT3, PROSER2, PRPF31, PRPSAP1, PRSS27, PTBP1, PTBP3, PTDSS2, PTK2, PTP4A3, PTPRN, PTPRN2, PUM1, PUM3, RAB29, RAB7A, RABAC1,
RABGAP1L, RALGDS, RANBP10, RANGAP1, RBBP4, RBL1, RBM6, RCSD1, RHOBTB3, RIC8A, RIN3, RNASEH2C, RNF130, RNF144A, RPGRIP1L, RPP40, RPS26, RRAS, RUFY1, RUNDC3A, RUNX1T1, RXRA, RYBP, RYK, SACK1A,
SAMD9L, SAP30, SAXO5, SBK1, SCAF1, SCAMP4, SCAMP5, SCG2, SCG3, SCGN, SCNM1, SCRT1, SEC24C, SEC61A1, SEL1L, SEM1, SEPHS2, SETMAR, SEZ6, SFI1, SFXN1, SGK3, SGPL1, SH2D6, SH3BP5L,
SH3GL1, SHLD1, SIAH1, SIPA1L3, SKIL, SLC14A1, SLC4A2, SLF2, SLK, SLMAP, SLX4IP, SMARCA4, SMARCAL1, SMIM13, SMPD3, SMURF1, SNAPC3, SNX12, SPINK4, SPTBN4, SRCIN1, SRRM3, ST3GAL2, ST7, STAP2,
STARD10, STAT3, STAT5B, STAU1, STAU2, STK25, STRIP1, SUMO2, SUMO3, SYN1, SYNGR1, SYT3, TACO1, TAL1, TBC1D17, TBL1X, TBX6, TCEA2, TCERG1, TCP11L1, TFDP1, TFPT, THADA, THAP4, THUMPD2,
THYN1, TIMM21, TLE5, TM2D2, TM9SF4, TMCC1, TMED10, TMEM11, TMEM115, TMEM14B, TMEM160, TMEM181, TMEM266, TMEM39A, TMEM70, TMTC3, TOR1A, TPGS1, TPH2, TRABD, TRAF7, TRAJ23, TRIB3, TRIM33, TRIM67,
TSC22D1, TSLIG1, TSNAXIP1, TSPAN7, TSSC4, TUBA4A, TULP2, TXNDC11, TXNDC15, TYW2, UBA5, UBAC1, UBE2E2, UBE2F, UBE2F-SCLY, UBE2O, UBE2Q2, UBE3C, UBTF, UBXN2A, UBXN4, UCKL1, UFD1, UNC13A, UNK,
UQCRH, UROS, USE1, USF2, USP31, USP6NL, UTP11, VARS2, VCPIP1, VIPAS39, VTN, WASF1, WDPCP, WDR82, WDR87, WNK1, WSB1, WWP1, XKR9, XTBD1, XYLT2, YEATS2, YPEL4, ZBTB12, ZBTB14,
ZBTB38, ZBTB46, ZC3H7A, ZFP37, ZFYVE1, ZFYVE28, ZMAT1, ZMYND8, ZNF140, ZNF175, ZNF221, ZNF225, ZNF227, ZNF236, ZNF280D, ZNF32, ZNF331, ZNF350, ZNF417, ZNF444, ZNF484, ZNF569, ZNF570, ZNF585A, ZNF605,
ZNF615, ZNF649, ZNF688, ZNF749, ZNF776, ZNF821, ZNF84, ZSCAN31, ZSWIM9, ZUP1

Transcription factor: ZNF197 (zinc finger protein 197)
